Organism: Homo sapiens
Source: Harmonizome dataset HMDB Metabolites of Enzymes
Set type: metabolite
Association: protein-metabolite associations by manual literature curation
Measurement: association by literature curation

Genes (120):
PNPLA2, PDZD8, DGKE, PRKCI, AWAT1, AGK, AKAP13, PNLIPRP1, DGAT1, CHN1, ARAF, RASSF1, PRKCG, PRKCE, LIPF, PLCG2, BRAF, DGKZ, DAGLA, ARHGEF2, ARHGEF28, RASGRP2, UNC13B, PLPP2, PLPP3,
VAV1, DAGLB, PLCB2, PGS1, RASSF5, CDIPT, KSR2, PLCZ1, PLEKHM1, MOGAT1, CDS1, PLCE1, LPL, MOGAT3, UNC13C, PRKCD, KSR1, DGKH, VAV2, DGAT2L6, PLEKHM3, PCYT1A, PLCD4, CEL, DGKI,
SNTG1, RAF1, MYO9A, CHN2, STAC, DGKQ, TRPC6, PLEKHM1P1, MYO9B, ROCK1, DGKA, LIPG, CIT, ROCK2, LIPE, RAPGEF2, RASGRP4, PITPNM1, PRKCB, PNLIPRP3, DGAT2, PNPLA4, TRPC7, SGMS1, TRPC3,
CDC42BPB, GAL3ST1, PRKCA, UNC13A, PRKD2, PRKCZ, LIPC, CDC42BPA, PLPP1, DEF8, PLCD1, AWAT2, PNLIPRP2, DGKB, RACGAP1, RASGRP1, PNLIP, PRKCH, PLCH2, GMIP, RASGRP3, PRKCQ, PLCH1, STAC3, STAC2,
DGKG, PLCB1, PLCB3, DGKD, MOGAT2, ARHGAP29, DGKK, PRKD1, PNPLA3, CDS2, PLCB4, VAV3, TNS2, PRKD3, ARHGAP45, SGMS2, CHPT1, CDC42BPG, PLCD3, PLCG1

Set: DG(22:5(7Z,10Z,13Z,16Z,19Z)/20:3(5Z,8Z,11Z)/0:0)
Link: http://www.hmdb.ca/metabolites/HMDB07748
